SOX4 (SRY-box transcription factor 4)
Homo sapiens, ChEA3 tissue library, cervix

Content: genes co-expressed with the factor in samples of this tissue

Co-expressed genes (300):
CDH11, PURG, MAGED4, MAGED4B, RAB9B, CNTNAP3P1, SERP2, FNDC4, CDH13, ZNF502, FAM171B, C14orf132, PTGDR, GNG8, MTCL3, ALDH1A1, MAGED1, HOXD12, LL0XNC01-240C2.1, STON1, GSTA4, RP11-798K23.5, RNF144A, GJA1, RP11-703I16.3,
METTL24, TMSB15A, DOK5, MAP1A, TMEFF1, LRRC66, KCND2, UBE2D3P3, MMP2, EMILIN1, CDO1, SPON2, LOC100421166, CNRIP1, JAM3, CTSO, PCDHGB7, HSD17B14, MXRA8, PTGFR, ZNF454, FAM162B, LRCH2, HSPB6, ACVR1,
VAT1L, SYT11, RET, PLPP4, EFEMP2, DCN, CCDC178, HEPH, PCDHGA12, PAMR1, OLFML3, CCNG2, COL6A3, SLIT2, HOXD13, MIMS2, TCEAL7, LUM, ZNF711, RP11-974F13.1, PCDHB5, ABCA6, TMEM200A, FAP, PCDHGB4,
SPHKAP, CTSK, BRINP1, CLDN11, TCEAL2, PCDHA7, H2BW2, PCDHA3, TMEM150C, CTHRC1, SELENOP, PCDHB3, SLC40A1, PCDHGA11, SNX9, MAGEH1, WNT2, TCF4, POMC, CPXM1, GSC, CEMIP, RBMXP4, ATP5PBP5, ANGPTL2,
PCDHA6, RP13-565O16.2, C19orf18, HFM1, MDK, TMEM35A, NAP1L3, CH17-472G23.1, RND3, PCDH18, NDN, SFRP1, NR0B1, PTN, PRRX1, CYBRD1, SGIP1, CORO2B, COL14A1, TMEM132D, GPNMB, KCNK2, CLIP3, PKIG, TBC1D3E,
C1S, COL24A1, CALD1, TMEM215, C8orf48, NLGN1, GNA14, RSPO1, MGP, DCAF12L2, CASP12, SERPINF1, PDGFRA, ACSS3, EDA2R, LRRN4CL, SERPING1, IL17RD, MFAP4, SRPX2, RFX8, TMEM204, PCDHGA3, CCL11, THY1,
GTF2A1L, C1R, TMOD1, PCDHGB2, RP11-1180F24.1, GPRASP2, FAM131B, PLXDC2, ADAM23, NIPAL2, ADAM33, SNAP91, GTF2IP4, MEX3B, STMN2, C1QTNF5, AEBP1, RHOJ, MMP3, JAM2, KRTAP1-5, LRRC17, ISLR, PROS1, RASSF3,
XG, TENM4, SLC2A10, PDPN, COL1A2, EPS8, PCDHGA4, DIXDC1, RP11-137N23.1, PLSCR4, AMOT, GPC6, PDGFD, DPP4, MAN1A1, GAS2, ARMCX1, FAM90A11, BEX4, USP9YP21, WT1, RXFP1, AKAP19, THBS2, RNF11,
ZNF853, SLC26A10P, BCL2L10, PCDHA2, NEFM, TPST1, PNMA8B, RIN2, APBB1, TMEM252, MAP6, ANPEP, RP5-981L23.2, SERINC1, ZEB1, COL6A2, AASS, FAM20A, PKD2, CYP39A1, ETV1, ASTN1, MFGE8, ST8SIA2, MLPH,
DNAI3, PCDHB7, PNMA6A, SYNPO2, PRKAR2B, CXCL12, ITM2B, BNC2, MAPK10, TSPYL5, UCHL1, RBM24, RP11-578F21.10, PDZRN3, CATSPERT, LPAR1, BOC, CRYM, UBL3, SOBP, TIMP2, PTGES3P1, ARHGAP24, LRFN5, DEPP1,
F2R, ZNF606, ALDH1A2, PGM5P4, CTD-3018O17.5, HYDIN2, MAP1B, SNCAIP, PAM, FMOD, TP53INP1, COL6A1, COL11A1, RP11-517P14.7, MICU3, CNTN6, PCDHA8, ZNF521, HSPB2-C11orf52, POSTN, TEK, GREM1, KIDINS220, KANK2, PCDHGA2,
FGF20, MOXD1, APPL2, ZMYND12, FIBIN, LRRN1, LHFPL6, SMPDL3A, PRSS35, CLIP2, SALL1, PCDH10, SPATA18, SMARCA1, KIF3C, ZMAT4, NTAN1, CLIC4, WIPI1, PCDHGB3, RP11-404K5.2, TRIB2, SULF1, HPSE2, FAM114A1
